threshold
Homo sapiens, Harmonizome dataset GeneRIF Biological Term Annotations

Set type: biological term
Association: gene-biological term associations from literature-supported statements describing functions of genes
Measurement: association by literature curation

Genes (163):
ABL1, ACACA, ACADM, ACE, ACTN3, AIRE, AKT1, ANTXR2, APIP, APOBEC3G, APP, ARTN, ATM, BACH1, BAX, BBC3, BCL2A1, BCL2L1, BCL2L11, BCR, BDNF, BIRC5, BNIP3, CACNA1A, CASP9,
CD34, CD38, CD5, CD81, CDH1, CDKN1A, CFTR, CHEK2, CPB2, CPT2, CR2, CRP, CSNK2A1, CYP2C8, DAXX, DIABLO, DLL1, DMPK, DRD2, EGF, EGFR, ERBB2, F3, F7, FBXL17,
FCRL3, FECH, FERMT3, FGFR1, FLT1, FMR1, FOXD2, FSHR, GAB1, GAB2, GAD2, GHRL, GJB2, GPC3, GPT, GSTM1, GSTP1, GSTT1, HCN2, HGF, HIF1A, HIPK2, HNF1A, HTT, IGF1,
IL12B, IL15, IL18, IL18BP, IL4, IL6, IL7, JUN, KCNA1, KCNH1, KCNJ2, KLK3, KLRK1, KSR1, LAIR1, LCK, LPA, MAOB, MAPK1, MAPK14, MCL1, MID1IP1, MIR155, MIR206, MIR34A,
MSLN, MT-TV, MTHFR, MYC, MYH2, MYOD1, NFE2L2, NFKB1, NOTCH1, NPPB, NR3C1, NRG1, OPRD1, OPRK1, OPRM1, PAPPA, PDCD1, PDK1, PEX5, PFKM, PGF, PHOX2B, PINK1, PLAT, POU5F1,
PPARD, PPARGC1A, PPM1D, PPP1CC, PRKACA, PRKCQ, PTX3, RP2, RPA1, RPS6KB1, RYR1, RYR2, SCN10A, SCN9A, SDC1, SELL, SFN, SHBG, SKI, SLC4A1, SLC6A3, SMURF2, SNCA, SPAST, SPN,
SPP1, TAS2R38, TBP, TLR4, TLR5, TLR8, TP53, TRPM8, UACA, URI1, VWF, XIAP, ZAP70
